Hyalophora cecropia: curated Gene Ontology annotations
Source: UniProt-GOA
Evidence codes: ISS sequence or structural similarity

glucose-6-phosphate dehydrogenase activity (molecular function, GO:0004345)
- ZW (Glucose-6-phosphate 1-dehydrogenase): enables, ISS
